Organism: Mus musculus
Source: miEAA, miRPathDB GO Biological process mature

microRNAs (3):
- mmu-miR-206-3p
- mmu-miR-1a-3p
- mmu-miR-222-3p

microRNA set: negative regulation of mRNA splicing via spliceosome
